Set: PMC9528698-NIHMS1835045-supplement-Supp Table 12 14.xlsx-TTN control-Gene TTN
Species: Homo sapiens
Database: Enrichr library Rummagene kinases
Study: PMC9528698
Set type: gene sets mined from supplementary tables of open-access papers
Resource: https://rummagene.com/

Genes (152):
ABCC8, ABTB2, ACSL4, ACSS3, ACVR1, ADAM32, ADGRL3, AKTIP, ALDOB, ANTXR2, APPL2, ARHGAP26, ARSJ, ATAD2, ATG2B, ATOSA, ATP2C1, B3GALT5, BCL2, BICD1, BMAL1, BRSK1, C5AR1, CALD1, CBFB,
CCDC6, CDC14A, CHST3, CHST7, CLEC16A, COL16A1, COPA, CRIM1, CYLD, DCBLD2, DHRS3, DLG1, DLG5, DNAAF11, DNAH1, DOCK5, DPYSL2, EPB41L4B, FARP1, FAT4, FKBP5, FLNB, FNDC3B, FOXO3, FSTL3,
GEN1, GPR137C, HDAC7, HEG1, HEPH, HSPG2, HYAL4, IFT54, JAK1, KATNIP, KCNAB2, KDM3A, KLHL36, LIMA1, LIN7A, LMOD1, LRRC1, MAP2, MBOAT2, MEAF6, MSS51, MTCL1, MTM1, MTMR14, NCKIPSD,
NEURL1B, NFE2L1, NOVA1, NPPB, OBSCN, OGDHL, OSBPL1A, P3H2, PAFAH2, PAK1, PARP8, PDE3B, PDE8B, PDLIM1, PDZD2, PHF21B, PHYHD1, PKIG, PLCE1, PNPLA2, PPM1E, PROS1, PTH1R, PTPN14, RANBP17,
RBL2, RECK, RHBDF1, RNF217, RPGR, RPS6KA2, SCGB3A2, SH3RF1, SH3RF3, SLAIN2, SLC1A3, SLC6A6, SLC7A8, SLCO1C1, SLITRK4, SMC6, SMOC2, SORT1, SOS2, SPINK1, SPOCK1, SRCIN1, SRGAP3, STAT4, TANC2,
TBC1D1, TMTC1, TPM3, TRPC1, TSPAN3, TTLL7, UNC80, USP53, VCL, VWA5B1, XPR1, ZDHHC14, ZMIZ1, ZNF106, ZNF117, ZNF189, ZNF490, ZNF518A, ZNF595, ZNF708, ZNF716, ZNF718, ZNF726, ZNF728, ZNF732,
ZNF827, ZNF90
